Ocular melanocytosis
Homo sapiens, Human Phenotype Ontology gene annotations

A congenital lesion of the sclera characterized by unilateral patchy but extensive slate-gray or bluish discoloration of the sclera . The conjunctiva are spared.

Identifier: HP:0025534
Synonyms: Melanosis oculi; Ocular melanosis
Parent terms: is a Abnormal sclera morphology

Genes with this phenotype in their diseases (1):
- DPAGT1 (dolichyl-phosphate N-acetylglucosaminephosphotransferase 1): DPAGT1-CDG (ORPHA:86309, occasional)
